GO term: CUT catabolic process
Species: Candida albicans SC5314
Database: Gene Ontology annotations
Description: The chemical reactions and pathways resulting in the breakdown of cryptic unstable transcripts (CUTs).
Identifier: GO:0071034
Synonyms: cryptic unstable transcript catabolic process
Parent terms: is a RNA catabolic process
Child terms with annotated genes: nuclear polyadenylation-dependent CUT catabolic process (2)
Aspect: biological process
Evidence codes: IBA biological aspect of ancestor

Genes annotated directly (2):
- CAALFM_C101160CA (exosome non-catalytic core subunit): involved in, IBA
- CAALFM_C403740WA (exosome non-catalytic core subunit): involved in, IBA

Further genes annotated to more specific terms (2):
CAALFM_C109790CA, RRP6
